Organism: Homo sapiens
Source: Harmonizome dataset TargetScan Predicted Conserved microRNA Targets
Set type: microRNA
Association: target gene-microRNA associations predicted using conserved miRNA seed sequences
Measurement: association by computational motif search

Genes (32):
TNIP1 ZNF521 TMCC1 VSTM2B ISL1 ZYG11B DBN1 HOXA5 SMG7 SEMA3A SLITRK1 WNT4 FOXJ3 TMEM150C LRRTM3 SMIM14 CBLN2 ARCN1 ELFN2 RYBP NFIA HNRNPU NFIB PHF13 SF3B1
LIMD2 TFAP2B PTK2B UNK EIF4G3 SRSF1 BSN

Gene list: hsa-miR-517c
Link: http://www.targetscan.org/cgi-bin/targetscan/vert_70/targetscan.cgi?mirg=hsa-miR-517c
